protein ubiquitination (GO:0016567)
Drosophila melanogaster, FlyEnrichr library GO Biological Process GeneRIF

Set type: genes linked to the term through PubMed papers that mention both

Genes (23):
Akap200, tor, N, ci, POSH, hyd, cindr, cic, hh, Delta, neur, Egfr, mib1, gro, hpo, arm, Fbxl4, CSN1b, eff, Cul3, Graf, gcl, Ubqn
